Organism: Rattus norvegicus
Source: Gene Ontology annotations
Aspect: biological process
Evidence codes: IEA electronic annotation; ISO sequence orthology

Genes annotated directly (3):
- Akt1 (AKT serine/threonine kinase 1): involved in, ISO
- Ddrgk1 (DDRGK domain containing 1): involved in, IEA; ISO
- Rtn4 (reticulon 4): involved in, ISO

GO term: positive regulation of protein localization to endoplasmic reticulum
Any process that activates or increases the frequency, rate or extent of protein localization to endoplasmic reticulum.
Identifier: GO:1905552
Synonyms: positive regulation of protein localisation in endoplasmic reticulum; positive regulation of protein localization in endoplasmic reticulum; positive regulation of protein localization in ER; up regulation of protein localisation in endoplasmic reticulum; up regulation of protein localization in endoplasmic reticulum; up regulation of protein localization in ER
Parent terms: is a positive regulation of protein localization; is a regulation of protein localization to endoplasmic reticulum
Regulates: positively regulates protein localization to endoplasmic reticulum
